Hnrnpa3
Mus musculus, miEAA, NPInter mature

microRNAs (3):
- mmu-miR-3470a
- mmu-miR-1906
- mmu-miR-218-1-3p
